# TLG2

Organism: Saccharomyces cerevisiae
Source: YeastEnrichr library GO Biological Process 2018
Set type: genes annotated to a Gene Ontology biological process

Genes (68):
AGE2, APL1, APL2, APL4, ARL1, BET1, BOS1, BTN2, BZZ1, CCZ1, CDC42, CDC50, CHC1, COS1, COS2, COS3, COS4, COS5, COS6, COS7, COS8, COS9, DDI1, DID2, DOA4,
DRS2, ECM34, EDE1, ERP3, ERP5, GOS1, GOT1, GVP36, IRC6, LDB17, LSP1, MPC54, MVP1, NYV1, OSH2, OSH3, OSH6, OSH7, PAN1, SPO20, SSH4, SYT1, TLG1, TVP38, VAM3,
VAM6, VAM7, VPS41, VPS51, VPS52, VPS53, VPS54, VRP1, VTA1, WHI2, YAP1801, YAP1802, YCK1, YCK2, YCK3, YOP1, YPT6, YPT7
